Organism: Homo sapiens
Source: miEAA, miRTarBase mature

microRNAs (1):
- hsa-miR-375-3p

microRNA set: GSC
